# GO0001891 phagocytic cup

Organism: Homo sapiens
Source: miEAA, miRWalk GO mature

microRNAs (38):
hsa-miR-101-3p, hsa-miR-29b-3p, hsa-miR-194-5p, hsa-miR-19a-3p, hsa-miR-98-5p, hsa-miR-122-5p, hsa-miR-186-5p, hsa-miR-652-3p, hsa-miR-744-5p, hsa-miR-222-3p, hsa-miR-1226-3p, hsa-miR-93-5p, hsa-miR-124-3p, hsa-miR-23b-3p, hsa-miR-203a-3p, hsa-miR-32-5p, hsa-miR-142-3p, hsa-miR-24-3p, hsa-miR-30c-5p, hsa-miR-155-5p, hsa-miR-324-3p, hsa-miR-877-5p, hsa-miR-615-3p, hsa-miR-132-3p, hsa-miR-1180-3p,
hsa-miR-196b-5p, hsa-miR-421, hsa-miR-296-3p, hsa-miR-130b-3p, hsa-miR-221-3p, hsa-miR-183-5p, hsa-miR-1-3p, hsa-miR-30c-2-3p, hsa-miR-324-5p, hsa-miR-26b-5p, hsa-miR-18a-5p, hsa-miR-193b-3p, hsa-miR-520a-3p
